Organism: Rattus norvegicus
Source: Gene Ontology annotations
Aspect: biological process
Evidence codes: ISO sequence orthology

Shown not to apply (1):
- Cry2 (cryptochrome circadian regulator 2): involved in, ISO

GO term: photoreactive repair
The repair of UV-induced T-T, C-T and C-C dimers by directly reversing the damage to restore the original pyrimidines.
Identifier: GO:0000719
Parent terms: is a pyrimidine dimer repair
